ARMCX5 (Homo sapiens): relations recorded in curated interaction databases

ARMCX5 interacts with AGRN (BioGRID) [PMID 29872149]; ALOX5 (IntAct/BioGRID) [PMID 28514442, 33961781]; APPBP2 (IntAct/BioGRID) [PMID 25416956, 32296183]; CAMK2D (BioGRID) [PMID 33961781]; CANX (IntAct/BioGRID) [PMID 30021884]; CRYBB3 (BioGRID) [PMID 33961781]; DCP2 (BioGRID) [PMID 24778252]; DDX39A (BioGRID) [PMID 32393512]; DHDH (BioGRID) [PMID 33961781]; EEF1AKMT3 (BioGRID) [PMID 33961781]; EGFR (BioGRID) [PMID 28065597]; FKBP5 (BioGRID) [PMID 35271311]; FKBP8 (BioGRID) [PMID 35271311]; FTL (BioGRID) [PMID 33961781]; HTT (IntAct) [PMID 32814053]; INF2 (BioGRID) [PMID 33961781]; MAP2K2 (BioGRID) [PMID 33961781]; MAPK6 (IntAct/BioGRID) [PMID 26972000]; PRKN (BioGRID) [PMID 35256949]; PTGES3 (BioGRID) [PMID 33961781, 35271311]; RIPK4 (IntAct/BioGRID) [PMID 26972000]; RNF214 (BioGRID) [PMID 29395067]; SULT1C4 (BioGRID) [PMID 33961781]; TNFRSF1B (BioGRID) [PMID 33961781]; UBXN6 (BioGRID) [PMID 33961781].
ARMCX5 interacts with UPP1 (BioGRID) [PMID 33961781]; ZNRD2 (BioGRID) [PMID 33961781].